microRNA set: GO0003697 single stranded dna binding
Species: Mus musculus
Database: miEAA, miRWalk GO mature

microRNAs (14):
mmu-miR-216a-5p, mmu-miR-149-5p, mmu-miR-301b-3p, mmu-miR-223-3p, mmu-miR-30e-5p, mmu-miR-324-3p, mmu-miR-136-5p, mmu-miR-124-3p, mmu-miR-9-5p, mmu-miR-17-5p, mmu-miR-340-5p, mmu-miR-362-5p, mmu-miR-297a-5p, mmu-miR-181a-5p
